MV4-11_cell
Homo sapiens, Enrichr library Jensen TISSUES

Set type: genes or proteins expressed in a tissue or cell type
Resource: http://tissues.jensenlab.org/

Genes (9):
- AFF1 (ALF transcription elongation factor 1)
- FER (FER tyrosine kinase)
- HDAC6 (histone deacetylase 6)
- MCL1 (MCL1 apoptosis regulator, BCL2 family member)
- STAT5B (signal transducer and activator of transcription 5B)
- FLT3 (fms related receptor tyrosine kinase 3)
- STAT5A (signal transducer and activator of transcription 5A)
- MKNK2 (MAPK interacting serine/threonine kinase 2)
- PIM2 (Pim-2 proto-oncogene, serine/threonine kinase)
